# MP_INCREASED_MYOCARDIAL_FIBER_SIZE

Organism: Mus musculus
Source: MSigDB 2026.2.Mm, Mammalian Phenotype Ontology

increased size of the terminally differentiated, non-proliferative, cardiac muscle fibers, the multinucleated muscle cells of the heart

Members (63):
Ecsit, Cox14, Epo, Mir214, Ptpn11, Lepr, Esr2, Pla2g4a, Fam120b, Nebl, Csrp2, Lep, Lztr1, Lamp2, 3425401B19Rik, Ier3, Sirt7, Hsd11b2, Raf1, Klf15, Sod2, Scn5a, Cyp11b2, Gata5, Dusp14,
Myh6, Dnm1l, Myl2, Mylk3, Mrgprd, Csrp3, Lama4, mt-Co1, Sos1, Uvrag, Kras, Synm, Lrrc10, Nek6, Cmtm3, Atpaf1, Mybpc3, Gpld1, Mlip, Vegfa, Xirp2, Vav2, Rreb1, Hbegf, Myh10,
Cacna1c, Gas2l3, Kcnj8, Tbc1d25, Ttn, Xirp1, Foxm1, Vav3, Mir503hg, Ltbp4, Lemd2, Des, Erp44

Exact source: MP:0004564
